# EGFR1 pathway

Organism: Homo sapiens
Source: Enrichr library BioPlanet 2019
Set type: genes taking part in a curated pathway
Resource: https://tripod.nih.gov/bioplanet/

Genes (152):
SEPTIN7, ABI2, ACOT7, ADSL, ADSS2, AMD1, ANXA1, AR, AREG, ARHGAP1, ARID5B, ATP6V1B1, BCL6, BTG1, BUB1B, CA2, CAD, CAV1, CAV2, CCNC, CCND1, CDC16, CDC42, CDK4, CDK5,
CDK9, CDKN1A, CDO1, CLDN4, CLK1, CORO1A, COTL1, CRYAB, CRYBA4, CSF1, CTSH, CYCS, CYP1A2, CYP3A4, DDX21, DUSP1, DUSP4, DUSP6, E2F1, EGFR, EHD1, EMP1, EREG, ESPL1, ESR1,
FASLG, FGF7, FKBP4, GABRE, GADD45A, GJB2, GRB2, GRN, HAS2, HBEGF, HGF, HMGB3, HNRNPAB, HPCAL1, HPRT1, HSD11B2, HSPB1, ID3, IER3, IGBP1, IGFBP3, IL4R, ITGA2, ITGA3, ITGB5,
KRT16, KRT6B, LAD1, LCN2, LIF, LIPF, LRP1, LUC7L3, MAP2, MAPT, MCM3, MET, MGLL, MME, MMP1, MT1B, MT1F, MT1G, MT1H, MT1L, MT1M, MT1X, MT3, MYBL2, MYC,
NINJ1, NOP56, NOS1, NR4A3, NUP205, PBXIP1, PDCD5, PDE7A, PDLIM4, PHLDA1, PHLDA2, PIK3C2G, PIK3IP1, PKMYT1, PLAU, PLAUR, PLPP3, PNP, PPAT, PPP1R10, PRPS1, RAB5IF, RAF1, RANBP1, REPIN1,
RRM2, SDC4, SELENBP1, SLC16A7, SLC20A1, SPP1, SPRY2, SQSTM1, TAGLN, TCOF1, TGFA, TGFB2, TIMP3, TRIB2, TUBA8, TUBB, TUBG1, TXNIP, UBE2A, UBE2N, VCL, VEGFA, YPEL5, ZFP36L1, ZFP36L2,
ZNF10, ZYX
